GO term: calcitonin gene-related peptide receptor signaling pathway
Species: Homo sapiens
Database: Gene Ontology annotations
Description: The series of molecular signals initiated by an extracellular calcitonin gene-related peptide (CGRP) combining with a calcitonin gene-related peptide receptor on the surface of the target cell. Calcitonin gene-related peptide receptors may form dimers, trimers or tetramers.
Identifier: GO:1990408
Synonyms: calcitonin-gene-related peptide receptor signaling pathway; calcitonin-gene-related polypeptide receptor signaling pathway; CGRP receptor signaling pathway
Parent terms: is a calcitonin family receptor signaling pathway
Aspect: biological process
Evidence codes: IDA direct assay; IEA electronic annotation; IPI physical interaction

Genes annotated directly (6):
- CALCA (calcitonin related polypeptide alpha): involved in, IDA PMID:10882736; IDA PMID:33602864
- CALCB (calcitonin related polypeptide beta): involved in, IDA PMID:9620797
- CALCR (calcitonin receptor): involved in, IDA PMID:7588285; IDA PMID:7769107
- CALCRL (calcitonin receptor like receptor): involved in, IPI with RAMP1 PMID:10882736; IDA PMID:33602864; IPI with RAMP1 PMID:9620797
- RAMP1 (receptor activity modifying protein 1): involved in, IPI with CALCRL PMID:10882736; IDA PMID:33602864; IPI with CALCRL PMID:9620797
- SCN11A (sodium voltage-gated channel alpha subunit 11): involved in, IEA
